Organism: Homo sapiens
Source: Enrichr library Rummagene transcription factors
Set type: gene sets mined from supplementary tables of open-access papers
Resource: https://rummagene.com/

Genes (23):
- ANKRD2 (ankyrin repeat domain 2)
- BCL2L12 (BCL2 like 12)
- BDKRB2 (bradykinin receptor B2)
- CD44 (CD44 molecule (IN blood group))
- CD74 (CD74 molecule)
- ELL3 (elongation factor for RNA polymerase II 3)
- HNRNPK (heterogeneous nuclear ribonucleoprotein K)
- ING2 (inhibitor of growth family member 2)
- KDM1A (lysine demethylase 1A)
- MIF (macrophage migration inhibitory factor)
- MSX1 (msh homeobox 1)
- MUC1 (mucin 1, cell surface associated)
- PRKN (parkin RBR E3 ubiquitin protein ligase)
- PTTG1IP (PTTG1 interacting protein)
- RRM2B (ribonucleotide reductase regulatory TP53 inducible subunit M2B)
- RRN3 (RNA polymerase I transcription factor RRN3)
- RRN3P2 (RRN3 pseudogene 2)
- SIRT1 (sirtuin 1)
- TAF9 (TATA-box binding protein associated factor 9)
- TAF9B (TATA-box binding protein associated factor 9b)
- TRIAP1 (TP53 regulated inhibitor of apoptosis 1)
- UBB (ubiquitin B)
- ZNF385A (zinc finger protein 385A)

Set: PMC7672319-mmc4.xlsx-ApoptosisMSigDB62 ORdeath-GO REGULATION OF INTRINSIC APOPTOTIC SIGNALING PATHWAY BY P53 CLASS MEDIATOR TP53
Study: PMC7672319
